AP2M1
Homo sapiens, miEAA, miRTarBase mature

microRNAs (67):
hsa-miR-1226-3p, hsa-miR-1229-3p, hsa-miR-1249-5p, hsa-miR-1252-5p, hsa-miR-1275, hsa-miR-1321, hsa-miR-140-3p, hsa-miR-147a, hsa-miR-149-3p, hsa-miR-15b-5p, hsa-miR-16-5p, hsa-miR-224-5p, hsa-miR-3150b-3p, hsa-miR-34a-5p, hsa-miR-3911, hsa-miR-423-3p, hsa-miR-4447, hsa-miR-4472, hsa-miR-4510, hsa-miR-4525, hsa-miR-4533, hsa-miR-4651, hsa-miR-4665-5p, hsa-miR-4701-5p, hsa-miR-4722-5p,
hsa-miR-4723-5p, hsa-miR-4728-5p, hsa-miR-4739, hsa-miR-4747-5p, hsa-miR-4756-5p, hsa-miR-4779, hsa-miR-4784, hsa-miR-484, hsa-miR-5010-5p, hsa-miR-5196-5p, hsa-miR-541-3p, hsa-miR-5681a, hsa-miR-5698, hsa-miR-588, hsa-miR-608, hsa-miR-6090, hsa-miR-6127, hsa-miR-6129, hsa-miR-6130, hsa-miR-6133, hsa-miR-6165, hsa-miR-625-5p, hsa-miR-644a, hsa-miR-651-3p, hsa-miR-654-5p,
hsa-miR-6748-5p, hsa-miR-6750-5p, hsa-miR-6756-5p, hsa-miR-6766-5p, hsa-miR-6769a-5p, hsa-miR-6769b-5p, hsa-miR-6782-5p, hsa-miR-6785-5p, hsa-miR-6797-5p, hsa-miR-6822-5p, hsa-miR-6825-5p, hsa-miR-6870-5p, hsa-miR-6883-5p, hsa-miR-7106-5p, hsa-miR-7111-5p, hsa-miR-765, hsa-miR-92a-2-5p
